GO term: iron-sulfur cluster binding
Species: Candida dubliniensis CD36
Database: Gene Ontology annotations
Description: Binding to an iron-sulfur cluster, a combination of iron and sulfur atoms.
Identifier: GO:0051536
Synonyms: Fe/S binding; iron sulfur cluster binding; iron sulphur cluster binding; iron-sulphur cluster binding
Parent terms: is a metal cluster binding
Child terms with annotated genes: 2 iron, 2 sulfur cluster binding (10); 4 iron, 4 sulfur cluster binding (9)
Aspect: molecular function
Evidence codes: IEA electronic annotation

Genes annotated directly: enables, IEA (21):
BIO2, CD36_15560, CD36_15750, CD36_23750, CD36_33310, CD36_35150, CD36_44830, CD36_51810, CD36_62480, COX15, DRE2, ECM17, ELP3, FESUR1, GLT1, ISA1, ISA2, ISU1, LAB5, SDH2, YAH1

Further genes annotated to more specific terms (12):
- ACO1 (aconitate hydratase)
- ACO2 (aconitate hydratase)
- AFL1 (inositol polyphosphate kinase)
- CD36_08510 (uncharacterized protein)
- CD36_25570 (uncharacterized protein)
- CD36_40350 (uncharacterized protein)
- GRX3 (monothiol glutaredoxin)
- HEM15 (ferrochelatase)
- LEU1 (3-isopropylmalate dehydratase)
- LYS4 (homoaconitate hydratase)
- NDH51 (Ndh51p)
- RIP1 (ubiquinol--cytochrome-c reductase catalytic subunit)
